Organism: Homo sapiens
Source: Enrichr library GTEx Tissues V8 2023
Set type: genes expressed above or below average in a tissue or tissue sample
Resource: https://gtexportal.org/home/

Up-regulated or higher (100):
LRRC3, LIMS2, TGFB1I1, ATP2B4, TSPAN2, TSPAN11, BAG2, GALR2, SPOP, PNCK, CDK8, SYDE2, SAXO6, SMTN, PTGS1, MYL6, PTGFRN, COL24A1, SAE1, HAND1, TEAD3, ILK, FOXP2, CNN1, NRP2,
PLA2G2C, PGM5, SEMA3A, HOXA13, LRCH2, RGS10, KCNH2, HLX, NTSR1, HOXB3, ACTG2, EML1, RAB23, CHRM2, CACNA1H, MRGPRF, GDNF, PHOX2B, TACR2, LRIG1, STON1, CACNA1C, MASP1, GLB1L2, NT5DC3,
SLMAP, MAB21L2, PDZRN4, KLHL23, TES, PTBP2, TBC1D1, NXN, FOXF1, MRGPRD, NKX3-2, PDE3B, VIP, PDE9A, CHRDL2, TMTC2, GJC1, BTC, RNF150, FZD7, BMP3, HOXD12, PLA2G4A, KCNQ4, HAND2,
METTL24, ROR2, HOXD11, CSRP1, MYLK, NKX2-3, FBXL22, GLP2R, NPY4R, HOXD10, PPP1R12B, C3orf80, CCDC69, HOXD13, PDZRN3, MID1, KIZ, TIPE1, GREM2, PLEKHO1, THAP8, TMEM252, CCL11, GEM, CAB39L

Gene set: Colon - Sigmoid Male 40-49
